Organism: Mus musculus
Source: miEAA, miRTarBase mature

microRNAs (2):
mmu-miR-129-5p, mmu-miR-218-5p

microRNA set: Rprd1b
